CCNT1
Homo sapiens, Harmonizome dataset NURSA Protein-Protein Interactions

cyclin T1. This gene encodes a member of the highly conserved cyclin C subfamily. The encoded protein tightly associates with cyclin-dependent kinase 9, and is a major subunit of positive transcription elongation factor b (p-TEFb). In humans, there are multiple forms of positive transcription elongation factor b, which may include one of several different cyclins along with cyclin-dependent kinase 9. The complex containing the encoded cyclin and cyclin-dependent kinase 9 acts as a cofactor of human immunodeficiency virus type 1 (HIV-1) Tat protein, and is both necessary and sufficient for full activation of viral transcription. This cyclin and its kinase partner are also involved in triggering transcript elongation through phosphorylation of the carboxy-terminal domain of the largest RNA polymerase II subunit. Overexpression of this gene is implicated in tumor growth. Alternative splicing results in multiple transcript variants. [provided by RefSeq, Apr 2013] (NCBI Entrez Gene Database, 904)

Link: http://www.ncbi.nlm.nih.gov/gene/904
Set type: interacting protein
Association: protein-protein associations by co-occurrence of proteins in complexes recovered using IP-MS
Measurement: protein complex by immuno-precipitation followed by mass spectrometry

Genes (10):
AFF1 MLLT1 HEXIM1 LARP7 AFF4 ELL2 FGR MEPCE CDK9 EAF1
